Gene set: LAMA5-AS1
Species: Homo sapiens
Database: Enrichr library lncHUB lncRNA Co-Expression
Set type: genes whose expression correlates most with the named gene across public RNA-seq samples
Resource: https://amp.pharm.mssm.edu/lnchub/

Genes (100):
- APOA5 (apolipoprotein A5)
- PROC (protein C, inactivator of coagulation factors Va and VIIIa)
- ARG1 (arginase 1)
- HAO1 (hydroxyacid oxidase 1)
- CCL16 (C-C motif chemokine ligand 16)
- NR1I3 (nuclear receptor subfamily 1 group I member 3)
- GYS2 (glycogen synthase 2)
- HPR (haptoglobin-related protein)
- MST1 (macrophage stimulating 1)
- SAA4 (serum amyloid A4, constitutive)
- OTC (ornithine transcarbamylase)
- PIPOX (pipecolic acid and sarcosine oxidase)
- CYP2A13 (cytochrome P450 family 2 subfamily A member 13)
- MLXIPL (MLX interacting protein like)
- A1BG (alpha-1-B glycoprotein)
- PON1 (paraoxonase 1)
- SERPINA10 (serpin family A member 10)
- ANG (angiogenin)
- APOC4 (apolipoprotein C4)
- CFHR2 (complement factor H related 2)
- RTP3 (receptor transporter protein 3)
- ASGR2 (asialoglycoprotein receptor 2)
- SERPIND1 (serpin family D member 1)
- ACBD4 (acyl-CoA binding domain containing 4)
- PRAP1 (proline rich acidic protein 1)
- PLA2G12B (phospholipase A2 group XIIB)
- HPX (hemopexin)
- AGXT (alanine--glyoxylate aminotransferase)
- LEAP2 (liver enriched antimicrobial peptide 2)
- ABCG5 (ATP binding cassette subfamily G member 5)
- C8A (complement C8 alpha chain)
- HSD17B6 (hydroxysteroid 17-beta dehydrogenase 6)
- PFKFB1 (6-phosphofructo-2-kinase/fructose-2,6-biphosphatase 1)
- ALB (albumin)
- SARDH (sarcosine dehydrogenase)
- RBP4 (retinol binding protein 4)
- APOH (apolipoprotein H)
- F7 (coagulation factor VII)
- SLC13A5 (solute carrier family 13 member 5)
- RDH16 (retinol dehydrogenase 16)
- UPB1 (beta-ureidopropionase 1)
- ITIH3 (inter-alpha-trypsin inhibitor heavy chain 3)
- SERPINC1 (serpin family C member 1)
- ABCB4 (ATP binding cassette subfamily B member 4)
- FUOM (fucose mutarotase)
- APOA1 (apolipoprotein A1)
- APCS (amyloid P component, serum)
- APOC2 (apolipoprotein C2)
- ASPDH (aspartate dehydrogenase domain containing)
- ASGR1 (asialoglycoprotein receptor 1)
- ACSM5 (acyl-CoA synthetase medium chain family member 5)
- C4BPB (complement component 4 binding protein beta)
- F12 (coagulation factor XII)
- GLYCTK (glycerate kinase)
- CA5A (carbonic anhydrase 5A)
- CYP4F2 (cytochrome P450 family 4 subfamily F member 2)
- ADH4 (alcohol dehydrogenase 4 (class II), pi polypeptide)
- CFHR4 (complement factor H related 4)
- HJV (hemojuvelin BMP co-receptor)
- GPT (glutamic--pyruvic transaminase)
- CFHR1 (complement factor H related 1)
- ADH1A (alcohol dehydrogenase 1A (class I), alpha polypeptide)
- ITIH4 (inter-alpha-trypsin inhibitor heavy chain 4)
- F11 (coagulation factor XI)
- ACOT12 (acyl-CoA thioesterase 12)
- SLC10A1 (solute carrier family 10 member 1)
- GAMT (guanidinoacetate N-methyltransferase)
- C8B (complement C8 beta chain)
- SERPINA11 (serpin family A member 11)
- HAAO (3-hydroxyanthranilate 3,4-dioxygenase)
- APOC3 (apolipoprotein C3)
- GOLT1A (golgi transport 1A)
- C6 (complement C6)
- F2 (coagulation factor II, thrombin)
- DPYS (dihydropyrimidinase)
- IL27 (interleukin 27)
- GCKR (glucokinase regulator)
- UGT2B10 (UDP glucuronosyltransferase family 2 member B10)
- KLKB1 (kallikrein B1)
- F9 (coagulation factor IX)
- AMBP (alpha-1-microglobulin/bikunin precursor)
- ABCG8 (ATP binding cassette subfamily G member 8)
- DAO (D-amino acid oxidase)
- MASP2 (MBL associated serine protease 2)
- MAT1A (methionine adenosyltransferase 1A)
- SLC27A5 (solute carrier family 27 member 5)
- CPB2 (carboxypeptidase B2)
- RIDA (reactive intermediate imine deaminase A)
- CYP8B1 (cytochrome P450 family 8 subfamily B member 1)
- PXMP2 (peroxisomal membrane protein 2)
- C17orf100 (chromosome 17 open reading frame 100)
- C8G (complement C8 gamma chain)
- PLGLB1 (plasminogen like B1)
- TFR2 (transferrin receptor 2)
- APOC1 (apolipoprotein C1)
- CPN2 (carboxypeptidase N subunit 2)
- ITIH1 (inter-alpha-trypsin inhibitor heavy chain 1)
- FTCD (formimidoyltransferase cyclodeaminase)
- HP (haptoglobin)
- APOC4-APOC2 (APOC4-APOC2 readthrough (NMD candidate))
